Organism: Homo sapiens
Source: miEAA, miRTarBase mature

microRNAs (34):
hsa-miR-122-5p hsa-miR-1267 hsa-miR-1281 hsa-miR-143-5p hsa-miR-3135b hsa-miR-3652 hsa-miR-367-5p hsa-miR-4423-5p hsa-miR-4430 hsa-miR-4659a-3p hsa-miR-4659b-3p hsa-miR-4768-5p hsa-miR-4772-3p hsa-miR-4775 hsa-miR-504-3p hsa-miR-5693 hsa-miR-5698 hsa-miR-590-3p hsa-miR-593-5p hsa-miR-6499-3p hsa-miR-6501-5p hsa-miR-6736-3p hsa-miR-6787-3p hsa-miR-6809-3p hsa-miR-6830-3p
hsa-miR-6833-3p hsa-miR-6845-3p hsa-miR-6873-3p hsa-miR-6875-3p hsa-miR-6890-3p hsa-miR-744-3p hsa-miR-767-5p hsa-miR-891a-3p hsa-miR-942-5p

microRNA set: TSHZ2
